Transcription factor: ZNF503 (zinc finger protein 503)
Species: Homo sapiens
Database: ChEA3 tissue library, circulatory
Content: genes co-expressed with the factor in samples of this tissue

Co-expressed genes (300):
DVL3, ZCCHC24, LTBP3, NFIX, ACVR1, MN1, B3GNT9, EPB41L1, SALL2, BMP1, CRTAP, EFEMP2, RARG, TNRC18, MMP2, TIMP2, COL9A2, DAG1, GLIS2, PGRMC2, BET1L, TMEM8B, BACE1, PCDHGC3, CTIF,
SLC31A1, PLPPR2, ZMIZ1, PRAF2, BCL3, LTBP4, IGFBP7, CNOT12, PIK3R2, SYVN1, ADGRA2, SCARF2, PPARD, UBQLN2, ZFAND3, LMCD1, LTBP1, MARVELD1, TNFRSF1A, GLIS3, FZD2, SLC22A17, TBC1D20, SIDT2, CLIP3,
CES2, TBC1D2B, CRTC1, TSKU, BCL9L, RTL8B, SKI, SAMD4B, CSF1, PCOLCE, LMO4, MAGED1, FOXF2, EPHX1, PLTP, SMARCD3, ABHD4, ADGRL1, MXRA8, AGPAT1, VASN, RECK, AK3, FBLN5, PACS1,
SLC39A7, CD81, ARRDC4, FGFR1, ZBTB4, CST2, NPR2, PCDHB4, CERCAM, IL11RA, CALHM2, GS1-259H13.13, ECM1, COL1A1, GPR107, CUEDC1, PCDHB6, GINM1, FGFBP3, LAPTM4A, HGSNAT, CAPN5, TMEM127, SLC2A10, RCOR2,
SESN2, PTPN13, CYB5R3, BAHCC1, BMERB1, C6orf89, TMEM214, SERPINH1, PPDPF, C22orf46P, EHD2, MLLT1, BCL9, BAMBI, CDH13, ABCC1, SMPD1, SLC16A14, NUCB1, MGAT1, RRBP1, EEIG1, RHBDL3, NTN1, CREB3L1,
PCDHGB7, FBLN2, ALKAL1, NATD1, GSTM4, SMO, CXXC5, GGT7, IGFBP4, LARP6, TRAM1, CUX1, SULF1, GPER1, LOXL1, GPAA1, TMEM198, FNBP1, FKBP10, C1RL, PLD3, TSHZ3, SEPTIN9, THBS3, AEBP1,
RING1, GSE1, ORMDL3, SLC1A5, CH25H, ARL4D, ZER1, HSPB6, CST1, HEBP1, SLC6A9, CROT, FAM234A, OSMR, PLEKHA4, DENND2B, LGALS3BP, DYNLL2, RCN2, ASS1, PCDHGA2, OR10A3, PIANP, PRKCSH, C11orf24,
PCDHA3, CCDC92, TEAD3, MRGPRF, PKNOX2, RTL8C, ANXA11, FOXC2, COPZ2, MAN2B1, KAZALD1, SMARCA1, SDC3, GALNT2, SERP2, ZNF629, ZNF467, SMIM14, PTGS1, FN1, NAALADL1, NREP, RUSF1, SELENBP1, FHIP2B,
GPC1, EMILIN1, KIRREL1, ZBTB12, PKMP3, CLU, SELENOM, DOK5, CDKN1A, ERLEC1, FAM8A1, SIX5, PCDHB7, CIMAP1C, ZNF703, TMEM129, TESK1, TSC22D1, PHLDA3, AVPI1, LHPP, TM6SF2, CD248, SYDE1, PLXNB2,
RPL29P19, SHISA3, SNX19, RNF112, COL6A1, CD99L2, HEG1, PRKACA, SNAI2, ERICH5, SEZ6L2, TAF10, SLC44A2, ZHX3, ULK1, COL1A2, CHPF, ISLR, RASL11A, MAPRE3, PCED1A, DUSP15, PSKH1, SNHG32, FZD8,
MAGEH1, RPS6KA2, PODN, ZNF423, TMEM256-PLSCR3, ARHGAP35, EIF4G3, MRC2, ITGB5, CMKLR2, RAB7B, CSTP2, ADAMTS1, ADAMTS10, COL6A2, GLI2, TRERF1, VSIR, MNT, CTF1, SLIT3, SMIM43, FAM20C, AC090954.5, SCAP,
PKDCC, CAMK2N1, CLEC11A, ATN1, RAB13, FOXF1, ARHGEF40, MAGED4, CIRBP, ACOX2, SLC35D3, C1R, RPS3AP53, SNX33, SLC38A4, CERS4, IVD, PCDHGA12, RP11-301M17.1, PRR16, TGFBI, IQSEC2, ASIC1, ITM2B, ZNF827
